Relations of Homo sapiens AKAP8L in MSigDB transcription factor motif sets, through Pathway Commons

AKAP8L has its expression controlled by YY1.